# cAMP-dependent protein kinase activity

Organism: Mus musculus
Source: Gene Ontology annotations
Aspect: molecular function
Evidence codes: IBA biological aspect of ancestor; IDA direct assay; IEA electronic annotation; IMP mutant phenotype; ISO sequence orthology; ISS sequence or structural similarity; TAS traceable author statement

cAMP-dependent catalysis of the reaction: ATP + a protein = ADP + a phosphoprotein.

Genes annotated directly (3):
- Prkaca (protein kinase, cAMP dependent, catalytic, alpha): enables, IDA PMID:12200423; IMP (part of negative regulation of glycolytic process; directly positively regulates fructose-2,6-bisphosphate 2-phosphatase activity) PMID:16155866; IDA (has input Gli2; part of negative regulation of smoothened signaling pathway) PMID:16611981; IDA (part of positive regulation of gluconeogenesis; directly positively regulates fructose-2,6-bisphosphate 2-phosphatase activity) PMID:23292513; 8 more
- Prkacb (protein kinase, cAMP dependent, catalytic, beta): enables, IDA PMID:9368018; IEA; IBA; ISO
- Prkx (protein kinase, X-linked): enables, ISS; IBA; IEA; ISO

Identifier: GO:0004691
Synonyms: 3',5' cAMP-dependent protein kinase activity; 3',5'-cAMP-dependent protein kinase activity; adenosine 3',5'-cyclophosphate-dependent protein kinase activity; cAMP-dependent protein kinase, intrinsic catalyst activity; cyclic AMP-dependent protein kinase activity
Parent terms: is a cyclic nucleotide-dependent protein kinase activity
